Organism: Saccharomyces cerevisiae S288C
Source: Gene Ontology annotations
Aspect: molecular function
Evidence codes: IBA biological aspect of ancestor; IDA direct assay; IEA electronic annotation; IMP mutant phenotype; ISA sequence alignment

Genes annotated directly (2):
- MSK1: enables, IMP PMID:2016746; IEA; IBA; ISA PMID:2016746
- KRS1: enables, IDA PMID:3888626; IMP PMID:7628447; IEA; IBA

GO term: lysine-tRNA ligase activity
Catalysis of the reaction: ATP + L-lysine + tRNA(Lys) = AMP + diphosphate + L-lysyl-tRNA(Lys).
Identifier: GO:0004824
Synonyms: lysyl-tRNA synthetase activity
Parent terms: is a aminoacyl-tRNA ligase activity
